Set: Homovanillic Acid
Species: Homo sapiens
Database: Enrichr library PhenGenI Association 2021
Set type: genes mapped to variants associated with a trait
Resource: https://www.ncbi.nlm.nih.gov/gap/phegeni

Genes (78):
ADAMTS1, ANKRD26P4, ANKRD33B, ANKS1B, ATF1P1, ATPSCKMT, CACNB2, CADM1, CCSER1, CDC42EP3, CSMD2, CYCSP14, CYYR1, DENND4C, DRC1, DUSP10, EFCAB11, ELF2P2, ERG, FLJ33534, FOXC1, FTLP7, GARNL3, KIF13B, LINC00290,
LINC00581, LINC00963, LINC02885, LOC101927056, LOC101928354, MAFB, MAGEB2, MAGEB5, MCPH1, MESTP4, MIR3150A, MIR4494, MN1, MYO9A, NCOA2, NRXN1, NTMT1, PAX6-AS1, PGBD4P4, PHB1P1, PIGFP3, PIRAT1, PLEKHF2, PPL, PRLR,
PTPRG, QRSL1P2, RBMS3-AS3, RNA5SP173, RNA5SP484, RPAP3, RPL15P22, RPL23AP54, RPL30P7, RPL36AP25, RPL5P19, RPS6P10, RXFP2, SEC14L5, SLC25A5P5, SNX2P2, SPATA20P1, SPEF2, TAS2R1, TPD52, TRAP1, TRMT112P6, ULBP3, UQCRHP2, VENTXP1,
VGLL4, VN2R3P, YWHABP1
